# protein tag activity

Organism: Sus scrofa
Source: Gene Ontology annotations
Aspect: molecular function
Evidence codes: IBA biological aspect of ancestor; IEA electronic annotation

A molecular function exhibited by a protein that is covalently attached (AKA tagged or conjugated) to another protein where it acts as a marker, recognized by the cellular apparatus to target the tagged protein for some cellular process such as modification, sequestration, transport or degradation.

Genes annotated directly (2):
- SUMO3 (small ubiquitin like modifier 3): enables, IBA; IEA
- ISG15 (ISG15 ubiquitin like modifier): enables, IBA; IEA

Genes annotated directly: enables, IBA (13):
A0A8W4FN52, NEDD8, SUMO1, SUMO4, UBC, RPS27A, LOC100737265, SUMO2, A0A5G2QQZ4, A0A8W4FR58, URM1, UBL5, UBA52

Identifier: GO:0031386
Synonyms: protein tag; ubiquitin-like protein modifier
Parent terms: is a molecular tag activity
